intracellular manganese ion homeostasis
Escherichia coli K-12, Gene Ontology annotations

A homeostatic process involved in the maintenance of a steady state level of manganese ions within a cell.

Identifier: GO:0030026
Synonyms: cellular manganese ion homeostasis
Parent terms: is a intracellular monoatomic cation homeostasis; is a manganese ion homeostasis
Aspect: biological process
Evidence codes: IBA biological aspect of ancestor; IDA direct assay; IMP mutant phenotype

Genes annotated directly (3):
- mntP (Mn(2(+)) exporter): involved in, IDA PMID:21908668; IBA
- mntH (Mn(2(+)):H(+) symporter): involved in, IBA
- mntS (small protein MntS): acts upstream of or within, IMP PMID:21908668
